Organism: Drosophila melanogaster
Source: FlyBase gene groups

Members (3):
- AGO2 (Argonaute 2)
- Dcr-2 (Dicer-2)
- loqs (loquacious)

Gene group: Alternative sirna risc-loading complex (aRLC)
Identifier: FBgg0001553
Parent terms: subgroup of Risc loading complexes (RLC)
